Organism: Mus musculus
Source: MSigDB 2026.2.Mm, Mammalian Phenotype Ontology

Members (6):
- Coro1c (coronin, actin binding protein 1C)
- Hpse2 (heparanase 2)
- Htr3a (5-hydroxytryptamine (serotonin) receptor 3A)
- Kcnma1 (potassium large conductance calcium-activated channel, subfamily M, alpha member 1)
- Upk3a (uroplakin 3A)
- Zscan10 (zinc finger and SCAN domain containing 10)

Set: MP_ABNORMAL_URINATION_PATTERN
increased or decreased frequency of urination episodes, or extended periods of anuria
Exact source: MP:0001761
